microRNA set: GO0010259 multicellular organismal aging
Species: Homo sapiens
Database: miEAA, miRWalk GO mature

microRNAs (14):
hsa-miR-155-5p hsa-miR-335-5p hsa-miR-203a-3p hsa-miR-302b-3p hsa-miR-26b-5p hsa-let-7b-5p hsa-miR-1-3p hsa-miR-182-5p hsa-miR-199a-5p hsa-miR-92a-3p hsa-miR-124-3p hsa-miR-296-3p hsa-miR-21-5p hsa-miR-455-3p
